# phagocyte bactericidal dysfunction

Organism: Homo sapiens
Source: DISEASES (Jensen lab), knowledge channel; confidence from 1 to 5

A primary immunodeficiency disease where phagocytes have a diminished ability to fight bacterial infection.

Genes annotated directly (1):
- CYBC1 (cytochrome b-245 chaperone 1): confidence 4, UniProtKB-KW

Genes annotated directly: confidence 5, MedlinePlus | confidence 4, UniProtKB-KW (5):
CYBA CYBB NCF1 NCF2 NCF4

Further genes annotated to more specific terms (3):
STAT3, ZNF341, LYST

Identifier: DOID:3262
Synonyms: phagocyte bactericidal dysfunctions; phagocytic dysfunction
Parent terms: is a primary immunodeficiency disease; is a leukocyte disease
Child terms with annotated genes: hyper IgE syndrome (2); Chediak-Higashi syndrome (1); chronic granulomatous disease (6)
